gastrointestinal lymphoma
Homo sapiens, Alliance of Genome Resources disease annotations

Identifier: DOID:903
Parent terms: is a lymphoma; is a gastrointestinal system cancer
Evidence codes: IEP expression pattern

Associated genes (1):
- KMT2D (lysine methyltransferase 2D): marker, IEP PMID:26722499
